RBP1 (Homo sapiens): relations recorded in curated interaction databases

RBP1 interacts with ARPC1A (IntAct/BioGRID) [PMID 24981860]; BRMS1 (HPRD) [PMID 15451426]; BRMS1L (BioGRID/HPRD) [PMID 15451426]; CUL4B (BioGRID) [PMID 25189618]; DDB1 (BioGRID) [PMID 25189618]; DHPS (IntAct/BioGRID) [PMID 32296183]; EEF2K (BioGRID) [PMID 33961781]; FAM24B (BioGRID) [PMID 33961781]; H2BC26 (BioGRID) [PMID 33961781]; HDAC1 (HPRD) [PMID 11118440, 15451426]; HDAC2 (HPRD) [PMID 15451426]; HSPA1A (BioGRID) [PMID 32687490]; HSPA1B (BioGRID) [PMID 32687490]; HSPA7 (BioGRID) [PMID 32687490]; HSPA8 (BioGRID) [PMID 32687490]; IKBKG (BioGRID) [PMID 21988832]; ING1 (BioGRID/HPRD) [PMID 11118440, 15451426]; INO80 (BioGRID) [PMID 24981860]; LRAT (HPRD) [PMID 1322170]; LRP2 (BioGRID/HPRD) [PMID 10203351]; MAPT (IntAct) [PMID 35063084]; MED26 (HPRD) [PMID 15175163]; OR2A4 (BioGRID) [PMID 33961781]; OR52N4 (BioGRID) [PMID 33961781]; PFN1 (BioGRID) [PMID 33596420].
RBP1 interacts with PPT1 (BioGRID) [PMID 26217791]; PRNP (IntAct/BioGRID) [PMID 29791485]; RBBP4 (HPRD) [PMID 11118440, 15451426]; RBBP7 (HPRD) [PMID 15451426]; SAP30 (BioGRID/HPRD) [PMID 11118440, 15451426, 16479010]; SFR1 (BioGRID) [PMID 33961781]; SHLD3 (IntAct) [PMID 29656893]; SIN3A (HPRD) [PMID 11118440, 15451426]; SIRT1 (BioGRID) [PMID 18193082]; SIRT2 (BioGRID) [PMID 18193082]; SLC4A5 (BioGRID) [PMID 33961781]; SNF8 (BioGRID) [PMID 19819239]; SOX2 (IntAct/BioGRID) [PMID 26186194, 28514442]; TNFRSF10D (IntAct/BioGRID) [PMID 32296183]; TTC19 (IntAct/BioGRID) [PMID 32296183]; UBE2J2 (IntAct/BioGRID) [PMID 32296183]; UCHL5 (BioGRID) [PMID 24981860]; ZRANB1 (BioGRID) [PMID 33853758].